Organism: Homo sapiens
Source: miEAA, GO Annotations indirect mature (part 2 of 2)

microRNAs, continued:
hsa-miR-7848-3p, hsa-miR-548at-5p, hsa-miR-4262, hsa-miR-6841-5p, hsa-miR-6861-5p, hsa-miR-3134, hsa-miR-374c-3p, hsa-miR-34b-3p, hsa-miR-548ay-3p, hsa-miR-7-2-3p, hsa-miR-181b-5p, hsa-miR-548a-5p, hsa-miR-590-3p, hsa-miR-7702, hsa-miR-6836-3p, hsa-miR-143-3p, hsa-miR-129-5p, hsa-miR-6085, hsa-miR-4744, hsa-miR-497-3p, hsa-miR-6728-3p, hsa-miR-8073, hsa-miR-3160-3p, hsa-miR-655-3p, hsa-miR-363-3p,
hsa-miR-8082, hsa-miR-195-3p, hsa-miR-10b-3p, hsa-miR-656-3p, hsa-miR-4493, hsa-miR-218-2-3p, hsa-miR-6510-5p, hsa-miR-6808-3p, hsa-miR-4426, hsa-miR-6742-3p, hsa-miR-498-5p, hsa-miR-4795-3p, hsa-miR-3180, hsa-miR-1538, hsa-miR-2467-5p, hsa-miR-4662a-3p, hsa-miR-302c-5p, hsa-miR-597-3p, hsa-miR-1292-3p, hsa-miR-600, hsa-miR-6716-5p, hsa-miR-6884-5p, hsa-miR-4742-3p, hsa-miR-3935, hsa-miR-8089,
hsa-miR-92a-2-5p, hsa-miR-6875-5p, hsa-miR-4686, hsa-miR-6732-5p, hsa-miR-2117, hsa-miR-6718-5p, hsa-miR-6083, hsa-miR-651-5p, hsa-miR-10a-5p, hsa-miR-5585-3p, hsa-miR-99a-5p, hsa-miR-338-3p, hsa-miR-7106-5p, hsa-miR-4775, hsa-miR-548ah-5p, hsa-miR-659-3p, hsa-miR-587, hsa-miR-5006-5p, hsa-miR-6511a-3p, hsa-miR-6750-5p, hsa-miR-182-5p, hsa-miR-4691-5p, hsa-miR-4799-5p, hsa-miR-6819-3p, hsa-miR-5004-5p,
hsa-miR-577, hsa-miR-4671-3p, hsa-miR-548h-3p, hsa-miR-6842-5p, hsa-miR-1287-3p, hsa-miR-3921, hsa-miR-548aw, hsa-miR-2682-3p, hsa-miR-4635, hsa-miR-4460, hsa-miR-6873-5p, hsa-miR-7852-3p, hsa-miR-545-3p, hsa-miR-500a-5p, hsa-miR-758-3p, hsa-miR-6072, hsa-miR-23a-5p, hsa-miR-6770-5p, hsa-miR-369-3p, hsa-miR-3915, hsa-miR-889-5p, hsa-miR-6791-5p, hsa-miR-488-3p, hsa-miR-381-3p, hsa-miR-1296-5p,
hsa-miR-6790-5p, hsa-miR-6734-3p, hsa-miR-758-5p, hsa-miR-134-5p, hsa-miR-4703-5p, hsa-miR-3622b-5p, hsa-miR-4650-3p, hsa-miR-5681b, hsa-miR-6504-3p, hsa-miR-939-5p, hsa-miR-6773-3p, hsa-miR-4494, hsa-miR-933, hsa-miR-4699-3p, hsa-miR-26b-3p, hsa-miR-192-3p, hsa-let-7f-5p, hsa-miR-8059, hsa-miR-153-3p, hsa-miR-1293, hsa-miR-371b-3p, hsa-miR-518c-3p, hsa-miR-4711-3p, hsa-miR-7114-5p, hsa-miR-9-5p,
hsa-miR-611, hsa-miR-1202, hsa-miR-4756-3p, hsa-miR-8079, hsa-miR-146a-5p, hsa-miR-2909, hsa-miR-4701-3p, hsa-miR-6507-3p, hsa-miR-3192-3p, hsa-miR-6855-3p, hsa-miR-663a, hsa-miR-4745-3p, hsa-miR-4433a-3p, hsa-miR-3141, hsa-miR-548e-5p, hsa-miR-7845-5p, hsa-miR-4766-5p, hsa-miR-20b-3p, hsa-miR-598-3p, hsa-miR-548au-3p, hsa-miR-4261, hsa-miR-4717-5p, hsa-miR-3162-3p, hsa-miR-4282, hsa-miR-4533,
hsa-miR-6859-3p, hsa-miR-3167, hsa-miR-3689c, hsa-let-7c-5p, hsa-miR-302c-3p, hsa-miR-4793-5p, hsa-miR-145-5p, hsa-miR-4637, hsa-miR-15b-5p, hsa-miR-5688, hsa-miR-3612, hsa-miR-552-5p, hsa-miR-6893-3p, hsa-miR-6760-3p, hsa-miR-558, hsa-miR-29c-3p, hsa-miR-6794-5p, hsa-miR-1179, hsa-miR-637, hsa-miR-3922-5p, hsa-miR-4286, hsa-miR-1323, hsa-let-7g-5p, hsa-miR-6762-5p, hsa-miR-33a-5p,
hsa-miR-4433b-5p, hsa-miR-7977, hsa-miR-17-5p, hsa-miR-762, hsa-miR-6722-3p, hsa-miR-4756-5p, hsa-miR-6804-3p, hsa-miR-4694-5p, hsa-miR-6511a-5p, hsa-miR-5693, hsa-miR-1294, hsa-miR-599, hsa-miR-1265, hsa-miR-424-3p, hsa-miR-7109-5p, hsa-miR-6824-5p, hsa-miR-4703-3p, hsa-miR-6892-3p, hsa-miR-892b, hsa-miR-4783-5p, hsa-miR-4710, hsa-miR-4433b-3p, hsa-miR-5684, hsa-miR-1288-3p, hsa-miR-3129-5p,
hsa-miR-518d-3p, hsa-miR-519c-5p, hsa-miR-7846-3p, hsa-miR-767-5p, hsa-miR-6772-5p, hsa-miR-22-5p, hsa-miR-1913, hsa-miR-1208, hsa-miR-21-5p, hsa-miR-3193, hsa-miR-4781-3p, hsa-miR-4746-3p, hsa-miR-6797-3p, hsa-miR-4538, hsa-miR-942-5p, hsa-miR-7113-3p, hsa-miR-6793-3p, hsa-miR-331-5p, hsa-miR-519e-5p, hsa-miR-4290, hsa-miR-6820-5p, hsa-miR-4438, hsa-miR-6893-5p, hsa-miR-6749-3p, hsa-miR-200b-5p,
hsa-miR-548t-3p, hsa-miR-3941, hsa-miR-506-3p, hsa-miR-4793-3p, hsa-miR-4424, hsa-miR-1182, hsa-miR-4529-3p, hsa-miR-506-5p, hsa-miR-372-3p, hsa-miR-199b-5p, hsa-miR-2355-5p, hsa-miR-7108-3p, hsa-miR-4752, hsa-miR-4273, hsa-miR-513c-5p, hsa-miR-6778-3p, hsa-miR-4471, hsa-miR-548ai, hsa-miR-3675-3p, hsa-miR-6775-5p, hsa-miR-6845-5p, hsa-miR-3661, hsa-miR-548aj-5p, hsa-miR-4700-5p, hsa-miR-1276,
hsa-miR-6787-3p, hsa-miR-3190-3p, hsa-miR-4329, hsa-miR-320b, hsa-miR-936, hsa-miR-630, hsa-miR-5590-5p, hsa-miR-548ag, hsa-miR-6810-5p, hsa-miR-5680, hsa-miR-4316, hsa-miR-635, hsa-miR-1910-3p, hsa-miR-518c-5p, hsa-miR-214-3p, hsa-miR-1255b-5p, hsa-miR-2276-3p, hsa-miR-4734, hsa-miR-155-5p, hsa-miR-3916, hsa-miR-6760-5p, hsa-miR-326, hsa-miR-20a-5p, hsa-miR-16-5p, hsa-miR-4709-3p,
hsa-miR-5008-5p, hsa-miR-367-3p, hsa-miR-4445-5p, hsa-miR-3925-5p, hsa-miR-548az-5p, hsa-miR-1262, hsa-miR-6827-5p, hsa-miR-4652-5p, hsa-miR-6829-3p, hsa-miR-6742-5p, hsa-miR-6777-3p, hsa-miR-7853-5p, hsa-miR-4673, hsa-miR-7153-3p, hsa-miR-4269, hsa-miR-4787-5p, hsa-miR-4715-3p, hsa-miR-551b-5p, hsa-miR-892c-3p, hsa-miR-4504, hsa-miR-4786-5p, hsa-miR-8052, hsa-miR-4519, hsa-miR-4308, hsa-miR-655-5p,
hsa-miR-6513-5p, hsa-miR-4722-5p, hsa-miR-6862-3p, hsa-miR-3688-3p, hsa-miR-1537-3p, hsa-miR-4305, hsa-miR-548al, hsa-miR-6882-3p, hsa-miR-4695-3p, hsa-miR-6784-3p, hsa-miR-323b-5p, hsa-miR-519b-3p, hsa-miR-4704-3p, hsa-miR-2115-5p, hsa-miR-4482-3p, hsa-miR-491-3p, hsa-miR-22-3p, hsa-miR-639, hsa-miR-5588-5p, hsa-miR-3135a, hsa-miR-508-3p, hsa-miR-1306-5p, hsa-miR-7152-5p, hsa-miR-4677-5p, hsa-miR-584-5p,
hsa-miR-887-5p, hsa-miR-616-3p, hsa-miR-526b-3p, hsa-miR-192-5p, hsa-miR-1271-3p, hsa-miR-452-5p, hsa-miR-31-3p, hsa-miR-6516-5p, hsa-miR-5589-5p, hsa-miR-4516, hsa-miR-1207-5p, hsa-miR-6736-5p, hsa-miR-5010-5p, hsa-miR-410-3p, hsa-miR-10a-3p, hsa-miR-141-3p, hsa-miR-4667-5p, hsa-miR-4802-3p, hsa-miR-4706, hsa-miR-4429, hsa-miR-548c-3p, hsa-miR-3664-3p, hsa-miR-4517, hsa-miR-633, hsa-miR-3714,
hsa-miR-6857-5p, hsa-miR-6796-3p, hsa-miR-125a-3p, hsa-miR-548k, hsa-miR-1275, hsa-miR-4473, hsa-miR-4483, hsa-miR-3927-5p, hsa-miR-6779-3p, hsa-miR-6747-3p, hsa-miR-6820-3p, hsa-miR-6724-5p, hsa-miR-6881-3p, hsa-miR-6129, hsa-miR-4505, hsa-miR-4458, hsa-miR-328-3p, hsa-miR-939-3p, hsa-miR-26a-1-3p, hsa-miR-4789-5p, hsa-miR-3173-5p, hsa-miR-8077, hsa-miR-7114-3p, hsa-miR-5585-5p, hsa-miR-3960,
hsa-miR-378a-5p, hsa-miR-654-5p, hsa-miR-6788-5p, hsa-miR-8075, hsa-miR-4761-5p, hsa-miR-485-3p, hsa-miR-4643, hsa-miR-3918, hsa-miR-6089, hsa-miR-642b-5p, hsa-miR-4749-5p, hsa-miR-4479, hsa-miR-4704-5p, hsa-miR-24-3p, hsa-miR-6871-3p, hsa-miR-32-5p, hsa-miR-4797-3p, hsa-miR-27a-3p, hsa-miR-302e, hsa-miR-5581-5p, hsa-miR-107, hsa-miR-3187-5p, hsa-miR-8070, hsa-miR-30a-3p, hsa-miR-1231,
hsa-miR-1226-3p, hsa-miR-520d-5p, hsa-miR-4689, hsa-miR-4774-3p, hsa-miR-7154-5p, hsa-miR-503-5p, hsa-miR-548z, hsa-miR-616-5p, hsa-miR-4469, hsa-miR-489-3p, hsa-miR-6895-5p, hsa-let-7g-3p, hsa-miR-422a, hsa-miR-133b, hsa-miR-660-3p, hsa-miR-3692-5p, hsa-miR-6785-5p, hsa-miR-605-3p, hsa-miR-211-5p, hsa-miR-6830-3p, hsa-miR-4534, hsa-miR-4323, hsa-miR-4769-3p, hsa-miR-187-5p, hsa-miR-875-3p,
hsa-miR-508-5p, hsa-miR-6777-5p, hsa-miR-6722-5p, hsa-miR-4668-5p, hsa-miR-15a-3p, hsa-miR-4272, hsa-miR-8076, hsa-miR-1183, hsa-miR-137-3p, hsa-miR-3183, hsa-let-7b-3p, hsa-miR-93-3p, hsa-miR-6825-5p, hsa-miR-500b-5p, hsa-miR-4514, hsa-miR-4645-5p, hsa-miR-615-5p, hsa-miR-6894-3p, hsa-miR-106b-3p, hsa-miR-605-5p, hsa-miR-3133, hsa-miR-3189-5p, hsa-miR-4313, hsa-miR-532-3p, hsa-miR-4663,
hsa-miR-3140-5p, hsa-miR-3606-5p, hsa-miR-4677-3p, hsa-miR-135b-3p, hsa-miR-1470, hsa-miR-6854-3p, hsa-miR-3972, hsa-miR-5004-3p, hsa-miR-7112-5p, hsa-miR-6869-5p, hsa-miR-1258, hsa-miR-3177-5p, hsa-miR-6754-5p, hsa-miR-1343-5p, hsa-miR-519d-3p, hsa-miR-4436b-5p, hsa-miR-1264, hsa-miR-30c-5p, hsa-miR-19b-2-5p, hsa-miR-4770, hsa-miR-3163, hsa-miR-361-3p, hsa-miR-125a-5p, hsa-miR-873-5p, hsa-miR-7110-3p,
hsa-miR-888-5p, hsa-miR-3119, hsa-miR-4640-5p, hsa-miR-770-5p, hsa-miR-518e-5p, hsa-miR-3195, hsa-miR-6729-3p, hsa-miR-4653-5p, hsa-miR-3140-3p, hsa-miR-199a-3p, hsa-miR-8085, hsa-miR-941, hsa-miR-652-3p, hsa-miR-125b-5p, hsa-miR-3179, hsa-miR-6870-3p, hsa-miR-4536-5p, hsa-miR-513c-3p, hsa-miR-6734-5p, hsa-miR-552-3p, hsa-miR-648, hsa-miR-6750-3p, hsa-miR-33a-3p, hsa-miR-216a-5p, hsa-miR-3529-3p,
hsa-let-7e-5p, hsa-miR-4796-3p, hsa-miR-4278, hsa-miR-520g-5p, hsa-miR-6782-5p, hsa-miR-5695, hsa-miR-3169, hsa-miR-519a-5p, hsa-miR-608, hsa-miR-6756-3p, hsa-miR-3613-5p, hsa-miR-4437, hsa-miR-208a-5p, hsa-miR-7-1-3p, hsa-miR-940, hsa-miR-193b-3p, hsa-miR-3139, hsa-miR-3668, hsa-miR-3194-3p, hsa-miR-19a-5p, hsa-miR-6865-5p, hsa-miR-6134, hsa-miR-3940-5p, hsa-miR-129-2-3p, hsa-miR-6878-3p,
hsa-miR-202-3p, hsa-miR-920, hsa-miR-7111-3p, hsa-miR-3620-3p, hsa-miR-555, hsa-miR-6858-5p, hsa-miR-1301-3p, hsa-miR-1270, hsa-miR-2681-3p, hsa-miR-4632-5p, hsa-miR-6769a-5p, hsa-miR-323b-3p, hsa-miR-421, hsa-miR-548p, hsa-miR-3184-3p, hsa-miR-548g-5p, hsa-let-7a-5p, hsa-miR-500a-3p, hsa-miR-545-5p, hsa-miR-124-5p, hsa-miR-4699-5p, hsa-miR-4790-3p, hsa-miR-3622b-3p, hsa-miR-4638-5p, hsa-miR-4319,
hsa-miR-4447, hsa-miR-6875-3p, hsa-miR-4497, hsa-miR-6854-5p, hsa-miR-509-3-5p, hsa-miR-425-5p, hsa-miR-520a-3p, hsa-miR-510-5p, hsa-miR-520c-5p, hsa-miR-6753-3p, hsa-miR-661, hsa-miR-450a-2-3p, hsa-miR-6715a-3p, hsa-miR-190a-3p, hsa-miR-4644, hsa-miR-300, hsa-miR-212-5p, hsa-miR-1227-5p, hsa-miR-30c-2-3p, hsa-miR-384, hsa-miR-1263, hsa-miR-4736, hsa-miR-631, hsa-miR-4441, hsa-miR-5087,
hsa-miR-6751-3p, hsa-miR-603, hsa-miR-3165, hsa-miR-6804-5p, hsa-miR-3198, hsa-miR-1185-1-3p, hsa-miR-200c-3p, hsa-miR-205-5p, hsa-miR-574-5p, hsa-miR-378i, hsa-miR-4794, hsa-miR-6795-5p, hsa-miR-559, hsa-miR-4694-3p, hsa-miR-4738-3p, hsa-miR-4524b-3p, hsa-miR-6852-3p, hsa-miR-1587, hsa-miR-6830-5p, hsa-miR-4452, hsa-miR-3164, hsa-miR-548ar-5p, hsa-miR-638, hsa-miR-6814-5p, hsa-miR-3660,
hsa-miR-150-3p, hsa-miR-6866-3p, hsa-miR-576-3p, hsa-miR-4513, hsa-miR-613, hsa-miR-6771-5p, hsa-miR-219a-2-3p, hsa-miR-1299, hsa-miR-548at-3p, hsa-miR-1249-5p, hsa-miR-4720-5p, hsa-miR-6776-5p, hsa-miR-19b-1-5p, hsa-miR-3665, hsa-miR-3913-5p, hsa-miR-515-3p, hsa-miR-3177-3p, hsa-miR-4289, hsa-miR-365a-5p, hsa-miR-3196, hsa-miR-215-3p, hsa-miR-7150, hsa-miR-1228-3p, hsa-miR-1200, hsa-miR-510-3p,
hsa-miR-4488, hsa-miR-3646, hsa-miR-3180-3p, hsa-miR-7160-3p, hsa-miR-548d-3p, hsa-miR-6813-3p, hsa-miR-183-3p, hsa-miR-449b-5p, hsa-miR-19a-3p, hsa-miR-708-5p, hsa-miR-651-3p, hsa-miR-4267, hsa-miR-376b-3p, hsa-miR-640, hsa-miR-23c, hsa-miR-3934-5p, hsa-miR-6775-3p, hsa-miR-1204, hsa-miR-4716-3p, hsa-miR-4529-5p, hsa-miR-4755-3p, hsa-miR-3944-5p, hsa-miR-548am-3p, hsa-miR-1184, hsa-miR-4749-3p,
hsa-miR-4799-3p, hsa-miR-302d-5p, hsa-miR-496, hsa-miR-6789-5p, hsa-miR-6740-3p, hsa-miR-188-5p, hsa-miR-4666b, hsa-miR-5196-3p, hsa-miR-4800-3p, hsa-miR-33b-5p, hsa-miR-6879-5p, hsa-miR-548i, hsa-miR-6834-5p, hsa-miR-6733-5p, hsa-miR-6862-5p, hsa-miR-424-5p, hsa-miR-3657, hsa-miR-30d-3p, hsa-miR-146b-5p, hsa-miR-6806-3p, hsa-miR-595, hsa-miR-5186, hsa-miR-6877-3p, hsa-miR-2115-3p, hsa-miR-6886-5p,
hsa-miR-4490, hsa-miR-4763-5p, hsa-miR-6130, hsa-miR-4768-5p, hsa-miR-126-3p, hsa-miR-4478, hsa-miR-4659a-3p, hsa-miR-4803, hsa-miR-4524b-5p, hsa-miR-29b-3p, hsa-miR-1915-3p, hsa-miR-513a-5p, hsa-miR-130a-5p, hsa-miR-1266-5p, hsa-miR-5692b, hsa-miR-466, hsa-miR-3122, hsa-miR-4653-3p, hsa-miR-944, hsa-miR-7705, hsa-miR-665, hsa-miR-378g, hsa-miR-4714-3p, hsa-miR-4758-3p, hsa-miR-6769b-3p,
hsa-miR-8063, hsa-miR-4747-3p, hsa-miR-4771, hsa-miR-6818-3p, hsa-miR-3121-5p, hsa-miR-1-5p, hsa-miR-3929, hsa-miR-590-5p, hsa-miR-409-3p, hsa-miR-429, hsa-miR-4723-3p, hsa-miR-4668-3p, hsa-miR-487a-3p, hsa-miR-6769a-3p, hsa-miR-4657, hsa-miR-544a, hsa-miR-4778-3p, hsa-miR-548d-5p, hsa-miR-877-5p, hsa-miR-548f-5p, hsa-miR-571, hsa-miR-7159-5p, hsa-miR-6740-5p, hsa-miR-6756-5p, hsa-miR-6835-5p,
hsa-miR-6856-3p, hsa-miR-6741-5p, hsa-miR-296-5p, hsa-miR-503-3p, hsa-miR-4731-5p, hsa-miR-4522, hsa-miR-513a-3p, hsa-miR-3928-3p, hsa-miR-2052, hsa-miR-885-5p, hsa-miR-548x-5p, hsa-miR-1908-3p, hsa-miR-6880-5p, hsa-miR-520c-3p, hsa-miR-1911-3p, hsa-miR-6729-5p, hsa-miR-3667-3p, hsa-miR-6837-5p, hsa-miR-523-5p, hsa-miR-520h, hsa-miR-4527, hsa-miR-149-3p, hsa-miR-7158-5p, hsa-miR-6743-5p, hsa-miR-410-5p,
hsa-miR-4747-5p, hsa-miR-6073, hsa-miR-548as-5p, hsa-miR-6746-5p, hsa-miR-4662a-5p, hsa-let-7i-5p, hsa-miR-511-5p, hsa-miR-106b-5p, hsa-miR-5685, hsa-miR-935, hsa-miR-4672, hsa-miR-548aj-3p, hsa-miR-6869-3p, hsa-miR-3154, hsa-miR-664a-5p, hsa-miR-4645-3p, hsa-miR-1283, hsa-miR-3148, hsa-miR-3130-3p, hsa-miR-4451, hsa-miR-548av-5p, hsa-miR-5000-5p, hsa-miR-1199-3p, hsa-miR-3065-3p, hsa-miR-6508-5p,
hsa-miR-6509-3p, hsa-miR-514b-3p, hsa-miR-345-3p, hsa-miR-6828-3p, hsa-miR-5591-3p, hsa-miR-6744-3p, hsa-let-7d-5p, hsa-miR-568, hsa-miR-7113-5p, hsa-miR-6856-5p, hsa-miR-132-3p, hsa-miR-4277, hsa-miR-6849-3p, hsa-miR-6754-3p, hsa-miR-584-3p, hsa-miR-3680-3p, hsa-miR-4279, hsa-miR-4455, hsa-miR-219b-3p, hsa-miR-1298-5p, hsa-miR-548y, hsa-miR-382-5p, hsa-miR-3616-3p, hsa-miR-331-3p, hsa-miR-3166,
hsa-miR-4507, hsa-miR-548j-5p, hsa-miR-4307, hsa-miR-301b-5p, hsa-miR-198, hsa-miR-8072, hsa-miR-874-5p, hsa-miR-148b-5p, hsa-miR-4292, hsa-miR-3149, hsa-miR-18a-5p, hsa-miR-185-5p, hsa-miR-1205, hsa-miR-494-5p, hsa-miR-4751, hsa-miR-191-3p, hsa-miR-1343-3p, hsa-miR-760, hsa-miR-504-3p, hsa-miR-6873-3p, hsa-miR-1278, hsa-miR-6792-3p, hsa-miR-548am-5p, hsa-miR-3919, hsa-miR-136-3p,
hsa-miR-3976, hsa-miR-4700-3p, hsa-miR-618, hsa-miR-548o-5p, hsa-miR-320a-3p, hsa-miR-6888-5p, hsa-miR-602, hsa-miR-4509, hsa-miR-7-5p, hsa-miR-8064, hsa-miR-6515-3p, hsa-miR-4758-5p, hsa-miR-891b, hsa-miR-92b-3p, hsa-miR-5696, hsa-miR-550a-5p, hsa-miR-186-5p, hsa-miR-7854-3p, hsa-miR-196b-5p, hsa-miR-378e, hsa-miR-4276, hsa-miR-5682, hsa-miR-6780a-5p, hsa-miR-223-3p, hsa-miR-4725-3p,
hsa-miR-5701, hsa-miR-181a-2-3p, hsa-miR-4450, hsa-miR-3152-5p, hsa-miR-153-5p, hsa-miR-2277-5p, hsa-miR-4314, hsa-miR-1233-3p, hsa-miR-6773-5p, hsa-miR-627-5p, hsa-miR-21-3p, hsa-miR-4492, hsa-miR-15a-5p, hsa-miR-4520-3p, hsa-miR-6077, hsa-miR-527, hsa-miR-450a-1-3p, hsa-miR-6761-5p, hsa-miR-548ad-5p, hsa-miR-302f, hsa-miR-548ay-5p, hsa-miR-5698, hsa-miR-296-3p, hsa-miR-7110-5p, hsa-miR-493-5p,
hsa-miR-1238-3p, hsa-miR-4317, hsa-miR-4685-3p, hsa-miR-6732-3p, hsa-miR-1827, hsa-miR-4727-3p, hsa-miR-3184-5p, hsa-miR-374a-3p, hsa-miR-6885-3p, hsa-miR-3648, hsa-miR-582-5p, hsa-miR-328-5p, hsa-miR-4252, hsa-miR-3173-3p, hsa-miR-8087, hsa-miR-6805-5p, hsa-miR-548v, hsa-miR-19b-3p, hsa-miR-876-5p, hsa-miR-548m, hsa-miR-24-1-5p, hsa-miR-5571-3p, hsa-miR-514a-3p, hsa-miR-5690, hsa-miR-6872-3p,
hsa-miR-3189-3p, hsa-miR-3940-3p, hsa-miR-3927-3p, hsa-miR-4748, hsa-miR-6502-3p, hsa-miR-4468, hsa-miR-1288-5p, hsa-miR-543, hsa-miR-548t-5p, hsa-miR-98-5p, hsa-miR-519d-5p, hsa-miR-4263, hsa-miR-3135b, hsa-miR-512-3p, hsa-miR-203b-3p, hsa-miR-195-5p, hsa-miR-4750-3p, hsa-miR-4707-5p, hsa-miR-5197-3p, hsa-miR-548bb-3p, hsa-miR-29b-2-5p, hsa-miR-668-3p, hsa-miR-550b-2-5p, hsa-miR-3611, hsa-miR-4687-5p,
hsa-miR-609, hsa-miR-16-2-3p, hsa-miR-9500, hsa-miR-4475, hsa-miR-6888-3p, hsa-miR-4302, hsa-miR-5090, hsa-miR-588, hsa-miR-6739-5p, hsa-miR-520a-5p, hsa-miR-2110, hsa-miR-557, hsa-miR-219a-5p, hsa-miR-3178, hsa-miR-3136-3p, hsa-miR-4288, hsa-miR-3190-5p, hsa-miR-203a-5p, hsa-miR-371b-5p, hsa-miR-4701-5p, hsa-miR-6731-5p, hsa-miR-2682-5p, hsa-miR-579-3p, hsa-miR-4684-3p, hsa-miR-8485,
hsa-miR-4760-3p, hsa-miR-4789-3p, hsa-miR-6505-3p, hsa-miR-30d-5p, hsa-miR-518d-5p, hsa-miR-6797-5p, hsa-miR-1296-3p, hsa-miR-7162-3p, hsa-miR-4283, hsa-miR-885-3p, hsa-miR-337-3p, hsa-miR-3192-5p, hsa-miR-766-5p, hsa-miR-6876-5p, hsa-miR-335-5p, hsa-miR-193a-5p, hsa-miR-103a-3p, hsa-miR-3153, hsa-miR-548aq-3p, hsa-miR-4743-3p, hsa-miR-302a-3p, hsa-miR-5192, hsa-miR-18b-5p, hsa-miR-6762-3p, hsa-miR-4674,
hsa-miR-515-5p, hsa-miR-3659, hsa-miR-3975, hsa-miR-4315, hsa-miR-193a-3p, hsa-miR-365b-3p, hsa-miR-6824-3p, hsa-miR-7703, hsa-miR-224-3p, hsa-miR-1279, hsa-miR-4326, hsa-miR-1260b, hsa-miR-3652, hsa-miR-632, hsa-miR-593-3p, hsa-miR-92a-3p, hsa-miR-548ba, hsa-miR-8084, hsa-miR-98-3p, hsa-miR-574-3p, hsa-miR-548g-3p, hsa-miR-6735-5p, hsa-miR-650, hsa-miR-4726-3p, hsa-miR-29b-1-5p,
hsa-miR-1252-5p, hsa-miR-3125, hsa-miR-8055, hsa-miR-4498, hsa-miR-339-5p, hsa-miR-5196-5p, hsa-miR-6720-5p, hsa-miR-34a-5p, hsa-miR-2113, hsa-miR-4435, hsa-miR-411-5p, hsa-miR-8081, hsa-miR-7156-3p, hsa-miR-6748-3p, hsa-miR-6891-3p, hsa-miR-8080, hsa-miR-5787

microRNA set: transcription cis-regulatory region binding (GO:0000976)
